Organism: Homo sapiens
Source: miEAA, miRPathDB GO Cellular component mature

microRNAs (1):
hsa-miR-4699-3p

microRNA set: activin receptor complex
